primary ciliary dyskinesia 1
Homo sapiens, Rat Genome Database disease ontology annotations

A primary ciliary dyskinesia that is characterized by autosomal recessive inheritance with outer dynein arm defect and in about half of patients situs inversus and has material basis in compound heterozygous mutation in the DNAI1 gene on chromosome 9p13.

Identifier: DOID:0110594
Synonyms: CILD1; primary ciliary dyskinesia 1 with or without situs inversus
Parent terms: is a primary ciliary dyskinesia
Evidence codes: IAGP association of genotype and phenotype; ISS sequence or structural similarity

Genes annotated directly (2):
- DNAI1 (dynein axonemal intermediate chain 1): IAGP from ClinVar; IAGP from OMIM; IAGP from ClinVar PMID:11713099; 6 more
- RSPH1 (radial spoke head component 1): IAGP from ClinVar PMID:23993197
